# regulation of microtubule-based movement

Organism: Danio rerio
Source: Gene Ontology annotations
Aspect: biological process
Evidence codes: IBA biological aspect of ancestor

Any process that modulates the rate, frequency, or extent of microtubule-based movement, the movement of organelles, other microtubules and other particles along microtubules, mediated by motor proteins.

Genes annotated directly (1):
- map2 (microtubule-associated protein 2): involved in, IBA

Further genes annotated to more specific terms (15):
drc2, cfap298, daw1, cfap20, gle1, foxj1a, cngk, ttll6, tacr2, borcs5, ccdc57, drc1, cfap206, cyb5d1, bicd1a

Identifier: GO:0060632
Parent terms: is a regulation of microtubule-based process
Regulates: regulates microtubule-based movement
Child terms with annotated genes: regulation of cilium movement (13); regulation of organelle transport along microtubule (1); regulation of retrograde axon cargo transport (1)
